Cell type: Differentiated cells, Brain
Species: Homo sapiens
Database: singleCellBase
Subtypes: Differentiating prone cells
Papers: Generation of cortical neurons through large-scale expanding neuroepithelial stem cell from Human pluripotent stem cells
Tissue: Brain

Markers, PMID 33008480 (2):
- PAX6 (paired box 6)
- SOX2 (SRY-box transcription factor 2)
